negative regulation of substrate adhesion-dependent cell spreading
Sus scrofa, Gene Ontology annotations

Any process that stops, prevents or reduces the frequency, rate or extent of substrate adhesion-dependent cell spreading.

Identifier: GO:1900025
Synonyms: down regulation of cell spreading during cell substrate adhesion; down regulation of substrate adhesion dependent cell spreading; negative regulation of cell spreading during cell substrate adhesion; negative regulation of substrate adhesion dependent cell spreading
Parent terms: is a negative regulation of cell-substrate adhesion; is a regulation of substrate adhesion-dependent cell spreading
Regulates: negatively regulates substrate adhesion-dependent cell spreading
Aspect: biological process
Evidence codes: IBA biological aspect of ancestor; IEA electronic annotation; ISS sequence or structural similarity

Genes annotated directly (2):
- ITGB1BP1 (integrin subunit beta 1 binding protein 1): involved in, IBA; IEA
- TACSTD2 (tumor associated calcium signal transducer 2): involved in, ISS; IBA

Genes annotated directly: involved in, IEA (5):
KANK1, AP1AR, MELTF, DMTN, GBP1
